Myog (myogenin) (part 2 of 3)
Mus musculus, TFLink, small- and large-scale evidence

Targets, continued:
Git2, Gja3, Gja4, Gja5, Gjb2, Gjb6, Gjc1, Gjd2, Gjd4, Gk2, Gk5, Gkap1, Glb1, Glb1l, Glcci1, Gle1, Glg1, Gli1, Gli2, Gli3, Glipr2, Glis1, Glis2, Glis3, Glmn,
Glo1, Glod4, Glp1r, Glra1, Glrb, Glrx2, Glrx3, Glrx5, Gls, Gls2, Glt28d2, Glt8d2, Gltd3, Gltp, Glud1, Glul, Glyr1, Gm10190, Gm10306, Gm10308, Gm10382, Gm10392, Gm10447, Gm10549, Gm10644,
Gm10699, Gm10715, Gm10717, Gm10719, Gm10720, Gm10722, Gm10800, Gm10840, Gm10941, Gm11149, Gm11168, Gm11175, Gm1123, Gm14137, Gm14180, Gm14190, Gm15737, Gm16181, Gm16253, Gm19345, Gm20390, Gm20422, Gm20431, Gm20449, Gm20458,
Gm20503, Gm20517, Gm20521, Gm20695, Gm20715, Gm21738, Gm21961, Gm21969, Gm21974, Gm21976, Gm21981, Gm21985, Gm26620, Gm26897, Gm26920, Gm26938, Gm26965, Gm27021, Gm27029, Gm28036, Gm28043, Gm28044, Gm28047, Gm28051, Gm28308,
Gm28778, Gm29394, Gm29427, Gm2a, Gm3336, Gm3625, Gm3646, Gm37240, Gm37388, Gm37988, Gm42791, Gm42878, Gm43552, Gm43720, Gm43738, Gm4791, Gm49486, Gm5089, Gm5113, Gm527, Gm5444, Gm5447, Gm5464, Gm5468, Gm5475,
Gm5617, Gm5627, Gm6133, Gm6658, Gm6899, Gm7276, Gm8113, Gm973, Gm9821, Gm9903, Gm9925, Gm9945, Gm9949, Gm9955, Gm9961, Gmcl1, Gmeb2, Gmfb, Gmfg, Gmip, Gmppa, Gmppb, Gmpr, Gna11, Gna12,
Gna13, Gnai1, Gnai2, Gnao1, Gnaq, Gnas, Gnb1, Gnb2, Gnb3, Gnb4, Gne, Gng10, Gng12, Gng2, Gng4, Gng5, Gng7, Gngt2, Gnl2, Gnl3, Gnpda1, Gnpnat1, Gnptab, Gnptg, Gns,
Golga1, Golga3, Golga4, Golga5, Golga7, Golgb1, Golim4, Golm1, Golm2, Golph3l, Golt1b, Gon7, Gopc, Gorab, Gorasp1, Gorasp2, Got1, Got2, Gpaa1, Gpam, Gpat3, Gpat4, Gpatch2l, Gpatch4, Gpatch8,
Gpbp1, Gpbp1l1, Gpc1, Gpc2, Gpc6, Gpcpd1, Gpd1, Gpd1l, Gpd2, Gper1, Gphn, Gphr, Gpi1, Gpld1, Gpn3, Gpr107, Gpr108, Gpr139, Gpr146, Gpr153, Gpr155, Gpr156, Gpr158, Gpr160, Gpr176,
Gpr180, Gpr183, Gpr19, Gpr20, Gpr37, Gpr37l1, Gpr62, Gpr63, Gpr68, Gpr75, Gpr83, Gpr85, Gpr88, Gprasp2, Gprasp3, Gprc5b, Gprc5c, Gprin1, Gpsm1, Gpsm2, Gpt, Gpt2, Gpx4, Gpx7, Gramd1a,
Gramd1b, Gramd1c, Gramd2a, Gramd4, Grb10, Grb14, Grb2, Grb7, Greb1, Grem1, Grem2, Grep1, Grhl1, Grhl2, Grhl3, Grid2ip, Grik2, Grik5, Grin1, Grin2b, Grin3b, Grina, Grip2, Grk4, Grm2,
Grm4, Grn, Grsf1, Grtp1, Gscdt, Gsdmd, Gse1, Gsg1l2, Gsk3b, Gskip, Gsn, Gspt1, Gspt2, Gss, Gstm1, Gstm5, Gsto1, Gsto2, Gstp1, Gstp2, Gstz1, Gtf2a1, Gtf2a2, Gtf2b, Gtf2e1,
Gtf2e2, Gtf2f2, Gtf2h1, Gtf2h2, Gtf2h3, Gtf2h5, Gtf2i, Gtf2ird1, Gtf2ird2, Gtf3a, Gtf3c1, Gtf3c3, Gtf3c4, Gtf3c5, Gtf3c6, Gtpbp1, Gtpbp10, Gtpbp2, Gtpbp3, Gtpbp4, Gtpbp6, Guca2b, Gucd1, Gucy1a1, Gucy1a2,
Guf1, Guk1, Gulp1, Gusb, Gxylt1, Gxylt2, Gyg1, Gys1, Gzf1, Gzmm, H13, H1f10, H1f3, H1f4, H2-T13, H2-T23, H2ac11, H2ac13, H2ac18, H2ac20, H2ac21, H2ac22, H2ac23, H2ac25, H2ac4,
H2ac6, H2ac7, H2ac8, H2aj, H2az1, H2az2, H2bc18, H2bc21, H2bc3, H2bc4, H2bc7, H3-3a, H3c1, H3c2, H4c1, H6pd, Hacd1, Hacd2, Hacd3, Hace1, Hacl2, Hadh, Hadha, Hagh, Hand1,
Hap1, Hapln1, Hapln4, Harbi1, Hars1, Hars2, Has2, Hat1, Haus1, Haus2, Haus3, Haus4, Haus5, Haus8, Hax1, Hbegf, Hbp1, Hbs1l, Hcfc1, Hcfc2, Hcn1, Hcn3, Hcn4, Hdac10, Hdac11,
Hdac4, Hdac5, Hdac6, Hdac7, Hdac9, Hdc, Hddc2, Hddc3, Hdgf, Hdgfl2, Hdhd2, Hdhd3, Hdlbp, Heatr3, Heatr4, Heatr5a, Heatr6, Hebp1, Heca, Hectd1, Hectd2, Hectd3, Hectd4, Hecw2, Heg1,
Hells, Helq, Helz, Hemk1, Hemk2, Henmt1, Hepacam2, Herc2, Herc3, Herc4, Herc6, Herpud1, Herpud2, Hes1, Hes2, Hes6, Hes7, Hexa, Hexd, Hexim1, Hexim2, Hey2, Heyl, Hfe, Hgd,
Hgfac, Hgh1, Hgs, Hhat, Hhatl, Hhex, Hhipl1, Hibadh, Hibch, Hic2, Hid1, Hif1a, Hif1an, Hif3a, Higd1a, Hilpda, Hinfp, Hint2, Hint3, Hip1, Hip1r, Hipk2, Hipk3, Hira, Hirip3,
Hist1h2ap, Hivep1, Hivep2, Hivep3, Hjurp, Hjv, Hk2, Hlcs, Hlf, Hlx, Hmbox1, Hmces, Hmcn1, Hmcn2, Hmg20a, Hmg20b, Hmga1, Hmga2, Hmgb1, Hmgb2, Hmgb3, Hmgcr, Hmgn1, Hmgn2, Hmgn3,
Hmgn5, Hmgxb3, Hmgxb4, Hmmr, Hmox1, Hmox2, Hmx3, Hnf1b, Hnf4a, Hnrnpa0, Hnrnpa3, Hnrnpab, Hnrnpc, Hnrnpd, Hnrnpdl, Hnrnpf, Hnrnph1, Hnrnph3, Hnrnpk, Hnrnpl, Hnrnpll, Hnrnpr, Hnrnpu, Hoga1, Homer1,
Homer2, Homer3, Homez, Hook1, Hook2, Hook3, Hormad1, Hormad2, Hoxa1, Hoxa10, Hoxa11, Hoxa2, Hoxa3, Hoxa7, Hoxa9, Hoxb6, Hoxc10, Hoxc11, Hoxc5, Hoxc9, Hp1bp3, Hpcal4, Hpf1, Hpgd, Hpn,
Hps1, Hps3, Hps4, Hps5, Hps6, Hpse, Hras, Hrc, Hrh1, Hrh3, Hrk, Hs1bp3, Hs2st1, Hs3st1, Hs3st3a1, Hs3st3b1, Hs3st5, Hs6st1, Hs6st2, Hscb, Hsd11b1, Hsd11b2, Hsd17b10, Hsd17b12, Hsd17b13,
Hsd17b14, Hsd17b2, Hsd17b4, Hsdl1, Hsdl2, Hsf1, Hsf2, Hsf2bp, Hsf4, Hsp90aa1, Hsp90ab1, Hsp90b1, Hspa13, Hspa14, Hspa4l, Hspa5, Hspa8, Hspa9, Hspb1, Hspb2, Hspb3, Hspb6, Hspb7, Hspb8, Hspbap1,
Hspbp1, Hspd1, Hspe1, Hspg2, Hsph1, Htatsf1, Htr1b, Htr1f, Htr2b, Htr3b, Htr7, Htra1, Htra2, Htra3, Hus1, Hyal1, Hyal2, Hycc1, Hycc2, Hyls1, Hyou1, Hypk, Iah1, Iars1, Iba57,
Ibtk, Ica1, Icam5, Ice1, Icmt, Id1, Id2, Id3, Ide, Idh1, Idh2, Idh3a, Idh3b, Idh3g, Idi1, Ido1, Ido2, Idua, Ier3, Ier3ip1, Ier5l, Iffo1, Iffo2, Ifi27, Ifi30,
Ifi35, Ifitm3, Ifitm6, Ifitm7, Ifnar1, Ifnar2, Ifngr1, Ifrd1, Ifrd2, Ift122, Ift140, Ift172, Ift20, Ift22, Ift25, Ift38, Ift46, Ift52, Ift54, Ift57, Ift70b, Ift81, Ift88, Igdcc3, Igdcc4,
Igf1, Igf2bp2, Igf2bp3, Igf2r, Igfbp2, Igfn1, Ighmbp2, Igsf11, Igsf21, Igsf3, Igsf9, Ik, Ikbip, Ikbkg, Ikzf2, Ikzf3, Ikzf4, Ikzf5, Il11ra1, Il12a, Il12rb1, Il13ra1, Il15ra, Il17b, Il17ra,
Il17rb, Il17rc, Il17re, Il18r1, Il1b, Il1r1, Il1rap, Il1rapl2, Il20rb, Il21r, Il23a, Il27ra, Il31, Il34, Il3ra, Il4i1, Il4ra, Il6, Il6ra, Il6st, Il7r, Ildr1, Ildr2, Ilf3, Ilk,
Ilkap, Ilrun, Immp1l, Immp2l, Immt, Imp4, Impa1, Impdh1, Impdh2, Inafm2, Inava, Inf2, Ing1, Ing2, Ing3, Ing5, Inha, Inhba, Inhca, Inip, Inka2, Ino80, Ino80b, Ino80d, Inpp1,
Inpp4a, Inpp4b, Inpp5a, Inpp5d, Inpp5e, Inpp5f, Inpp5j, Inpp5k, Inppl1, Insc, Insig1, Insig2, Insl3, Insl6, Insm2, Insr, Insrr, Insyn1, Ints1, Ints10, Ints11, Ints12, Ints14, Ints3, Ints5,
Ints6, Ints7, Ints9, Invs, Ip6k2, Ip6k3, Ipo11, Ipo13, Ipo4, Ipo5, Ipo9, Ipp, Ippk, Iqank1, Iqcb1, Iqcc, Iqcg, Iqch, Iqck, Iqgap1, Iqgap3, Iqsec1, Irak1, Irak2, Irak3,
Irak4, Irf1, Irf2, Irf2bp1, Irf2bp2, Irf2bpl, Irf3, Irf6, Irf8, Irs2, Irx1, Irx2, Irx5, Isca1, Isca2, Iscu, Isg20l2, Isl1, Isl2, Islr, Islr2, Ism1, Ism2, Isoc1, Ist1,
Isy1, Itch, Itfg1, Itfg2, Itga11, Itga2b, Itga3, Itga4, Itga5, Itga6, Itga7, Itga9, Itgb1, Itgb1bp2, Itgb3, Itgb3bp, Itgb4, Itgb5, Itgb6, Itgb8, Itgbl1, Itm2b, Itpa, Itpk1, Itpkc,
Itpr2, Itpr3, Itprid2, Itprip, Itsn1, Itsn2, Ivd, Ivns1abp, Izumo1, Izumo4, Jade1, Jade3, Jag1, Jag2, Jak1, Jak2, Jak3, Jakmip1, Jakmip2, Jam2, Jaml, Jarid2, Jazf1, Jcad, Jdp2,
Jkamp, Jmjd1c, Jmjd4, Jmjd6, Jmjd8, Josd1, Josd2, Jph1, Jph2, Jpt2, Jrk, Jsrp1, Jtb, Jun, Junb, Jup, Kalrn, Kank1, Kank2, Kank4, Kansl1, Kansl2, Kansl3, Kars1, Kash5,
Kat14, Kat2b, Kat6a, Kat6b, Kat7, Kat8, Katnal1, Katnbl1, Katnip, Kazald1, Kazn, Kbtbd11, Kbtbd12, Kbtbd2, Kbtbd3, Kbtbd4, Kbtbd6, Kbtbd7, Kbtbd8, Kcmf1, Kcna4, Kcnab1, Kcnab2, Kcnab3, Kcnb1,
Kcnb2, Kcnc1, Kcnc2, Kcnc4, Kcnd2, Kcnd3, Kcng2, Kcng3, Kcnh1, Kcnh2, Kcnh6, Kcnip2, Kcnip3, Kcnj11, Kcnj12, Kcnj2, Kcnj4, Kcnk12, Kcnk13, Kcnk2, Kcnk3, Kcnk9, Kcnma1, Kcnmb4, Kcnn2,
Kcnn4, Kcnq1, Kcnq2, Kcnq3, Kcnq4, Kcns3, Kcnt1, Kcnv1, Kcp, Kctd10, Kctd12, Kctd15, Kctd17, Kctd18, Kctd19, Kctd2, Kctd21, Kctd3, Kctd5, Kctd6, Kctd7, Kctd9, Kdelr1, Kdelr2, Kdelr3,
Kdg4, Kdm1a, Kdm1b, Kdm2b, Kdm3a, Kdm3b, Kdm4a, Kdm4b, Kdm4c, Kdm4d, Kdm5a, Kdm5b, Kdm6a, Kdm8, Kdsr, Keap1, Khdc4, Khdrbs1, Khdrbs3, Khk, Khnyn, Khsrp, Kiaa0100, Kiaa0895, Kidins220,
Kif13a, Kif13b, Kif16b, Kif18a, Kif19a, Kif1a, Kif20a, Kif21b, Kif26b, Kif2a, Kif2c, Kif3a, Kif3b, Kif3c, Kif5b, Kif5c, Kif6, Kif9, Kifbp, Kifc1, Kifc2, Kifc3, Kifc5b, Kin, Kirrel2,
Kirrel3, Kiss1r, Kitl, Kiz, Klc1, Klc2, Klc3, Klf10, Klf11, Klf13, Klf16, Klf2, Klf3, Klf4, Klf5, Klf7, Klf9, Klhdc1, Klhdc10, Klhdc2, Klhdc4, Klhdc8a, Klhdc8b, Klhl10, Klhl11,
Klhl12, Klhl13, Klhl15, Klhl17, Klhl18, Klhl2, Klhl20, Klhl21, Klhl22, Klhl25, Klhl28, Klhl30, Klhl31, Klhl34, Klhl35, Klhl36, Klhl38, Klhl40, Klhl41, Klhl7, Klhl8, Klhl9, Klk11, Kmt2a, Kmt2b,
Kmt2d, Kmt2e, Kmt5a, Kmt5b, Kndc1, Knop1, Kntc1, Kpna1, Kpna2, Kpna3, Kpna4, Kpnb1, Kprp, Kras, Krcc1, Kremen1, Kremen2, Kri1, Krit1, Krt222, Krt31, Krt33a, Krt33b, Krt74, Krt80,
Krt9, Krtap10-26, Krtap10-29, Krtap10-31, Krtap10-34, Krtap12-20, Krtap15-1, Krtap17-1, Krtap28-13, Krtap29-1, Krtap3-2, Krtap31-1, Krtcap2, Ksr1, Ksr2, Ktn1, Kxd1, Ky, Kyat3, L2hgdh, L3hypdh, L3mbtl1, L3mbtl2, L3mbtl3, L3mbtl4,
Lacc1, Lag3, Lage3, Lama2, Lama5, Lamb2, Lamb3, Lamc1, Lamc2, Lamc3, Lamp5, Lamtor1, Lamtor2, Lamtor3, Lamtor4, Lamtor5, Lancl1, Lap3, Laptm4a, Laptm4b, Large1, Large2, Larp1, Larp1b, Larp4,
Larp4b, Lars1, Lars2, Las1l, Lasp1, Lat2, Lats1, Lats2, Layn, Lbh, Lbr, Lca5, Lca5l, Lcat, Lcmt2, Lcor, Lcorl, Lcp1, Ldaf1, Ldb1, Ldb2, Ldb3, Ldha, Ldhal6b, Ldlr,
Ldlrad3, Ldlrad4, Ldlrap1, Lef1, Lemd1, Lemd2, Lemd3, Leng8, Leng9, Leo1, Lepr, Leprot, Letm1, Letm2, Letmd1, Lfng, Lgals1, Lgals12, Lgals2, Lgals3, Lgals4, Lgals8, Lgi4, Lgmn, Lgr5,
Lgr6, Lhcgr, Lhfpl1, Lhfpl2, Lhfpl6, Lhx2, Lhx3, Lhx4, Lhx6, Lhx9, Lias, Lif, Lifr, Lig1, Lig4, Lima1, Limch1, Limd1, Limd2, Limk1, Limk2, Lims1, Lims2, Lin28a, Lin37,
Lin52, Lin54, Lin7a, Lin7b, Lin9, Lingo1, Lingo2, Lins1, Lipa, Lipe, Lipg, Lipt1, Lipt2, Litaf, Lix1, Lix1l, Llgl1, Llph, Lmbr1l, Lmbrd1, Lmbrd2, Lmcd1, Lmf1, Lmf2, Lmln,
Lmna, Lmnb1, Lmnb2, Lmo2, Lmo4, Lmo7, Lmod1, Lmod2, Lmod3, Lmtk2, Lmtk3, Lnpep, Lnpk, Lnx1, Lnx2, Lonp1, Lonp2, Lonrf2, Lonrf3, Lox, Loxl4, Lpar1, Lpar3, Lpar6, Lpcat1,
Lpcat2, Lpcat3, Lpcat4, Lpgat1, Lpin1, Lpin2, Lpin3, Lpl, Lratd1, Lrba, Lrch1, Lrch3, Lrch4, Lrfn1, Lrfn3, Lrfn5, Lrif1, Lrig1, Lrig2, Lrp1, Lrp10, Lrp11, Lrp12, Lrp1b, Lrp3,
Lrp4, Lrp6, Lrp8, Lrpprc, Lrr1, Lrrc1, Lrrc14b, Lrrc17, Lrrc24, Lrrc26, Lrrc27, Lrrc28, Lrrc30, Lrrc36, Lrrc4, Lrrc40, Lrrc41, Lrrc42, Lrrc43, Lrrc47, Lrrc49, Lrrc4c, Lrrc56, Lrrc57, Lrrc58,
Lrrc59, Lrrc61, Lrrc7, Lrrc71, Lrrc73, Lrrc74b, Lrrc75a, Lrrc8a, Lrrc8b, Lrrc8c, Lrrc8d, Lrrc9, Lrrcc1, Lrrd1, Lrrfip1, Lrrfip2, Lrriq3, Lrrk1, Lrrk2, Lrrn1, Lrrn3, Lrrtm2, Lrsam1, Lrtm1, Lrtm2,
Lrwd1, Lsg1, Lsm1, Lsm10, Lsm11, Lsm12, Lsm14a, Lsm14b, Lsm2, Lsm3, Lsm5, Lsm6, Lsmem1, Lsp1, Lsr, Lss, Lta4h, Ltbp1, Ltbp2, Ltbp4, Ltbr, Ltk, Ltn1, LTO1, Ltv1,
Luc7l, Luc7l3, Lurap1l, Luzp1, Ly6e, Ly6m, Lyar, Lynx1, Lypd1, Lypd6, Lypla1, Lypla2, Lyplal1, Lyrm1, Lyrm2, Lyrm4, Lyrm7, Lyrm9, Lysmd3, Lysmd4, Lzic, Lztr1, Lzts1, Lzts2, Lzts3,
M6pr, Macf1, Macir, Maco1, Macrod1, Macrod2, Macroh2a1, Mad1l1, Mad2l1, Mad2l2, Madd, Maea, Maf, Maf1, Mafa, Mafb, Maff, Mafg, Mafk, Mageh1, Magel2, Magi2, Magi3, Maip1, Mal,
Mal2, Mall, Malsu1, Mamdc2, Maml1, Maml2, Maml3, Mamstr, Man1a, Man1b1, Man1c1, Man2a2, Man2b2, Man2c1, Manba, Maneal, Manf, Map1lc3b, Map2k1, Map2k2, Map2k3, Map2k4, Map2k5, Map2k6, Map2k7,
Map3k1, Map3k10, Map3k12, Map3k14, Map3k2, Map3k20, Map3k3, Map3k4, Map3k5, Map3k6, Map3k7, Map3k8, Map3k9, Map4, Map4k1, Map4k2, Map4k4, Map4k5, Map6, Map6d1, Map7d1, Mapda, Mapk1, Mapk14, Mapk3,
Mapk4, Mapk6, Mapk7, Mapk8, Mapk8ip3, Mapk9, Mapkap1, Mapkapk2, Mapkapk5, Mapkbp1, Mapre1, Mapre2, Mapre3, Mapt, Marchf10, Marchf11, Marchf3, Marchf4, Marchf5, Marchf6, Marchf7, Marchf8, Marchf9, Mark1, Mark2,
Mars1, Mars2, Marveld1, Marveld2, Maskbp3, Mast1, Mast2, Mast3, Mast4, Mastl, Mat2b, Matcap1, Matk, Matn2, Matn3, Matn4, Matr3, Mau2, Mavs, Max, Mb, Mbd2, Mbd3, Mbd4, Mbd5,
Mbd6, Mblac2, Mbnl1, Mboat1, Mboat2, Mbp, Mbtd1, Mbtps2, Mc3r, Mc4r, Mcam, Mcat, Mcc, Mccc2, Mcee, Mcf2l, Mcfd2, Mcm2, Mcm3ap, Mcm4, Mcm6, Mcm7, Mcm8, Mcmbp, Mcoln1,
Mcoln2, Mcph1, Mctp1, Mcts2, Mcu, Mcub, Mcur1, Mdc1, Mdfi, Mdfic, Mdga1, Mdh2, Mdm2, Mdp1, Me2, Me3, Mea1, Meaf6, Meak7, Mecp2, Mecr, Med10, Med12, Med12l, Med13,
Med13l, Med16, Med17, Med18, Med20, Med22, Med25, Med26, Med27, Med28, Med29, Med6, Med8, Med9, Medag, Mef2a, Mef2b, Mef2c, Mef2d, Megf10, Megf11, Megf6, Megf8, Megf9, Mei1,
Meig1, Meiosin, Meis1, Meis2, Meis3, Meltf, Memo1, Men1, Mepce, Mertk, Mesd, Mesp2, Mest, Met, Metap1, Metap1d, Metap2, Metrnl, Mettl1, Mettl13, Mettl14, Mettl15, Mettl16, Mettl18, Mettl21a,
Mettl21e, Mettl22, Mettl23, Mettl24, Mettl25, Mettl25b, Mettl3, Mettl4, Mettl5, Mettl6, Mettl8, Mettl9, Mex3b, Mex3c, Mex3d, Mfap1a, Mfap1b, Mfap3, Mfap3l, Mff, Mfge8, Mfhas1, Mfn2, Mfng, Mfsd1,
Mfsd11, Mfsd12, Mfsd2a, Mfsd2b, Mfsd6l, Mfsd8, Mga, Mgam, Mgat1, Mgat2, Mgat3, Mgat4b, Mgat5b, Mgll, Mgme1, Mgst2, Mgst3, Mia2, Mia3, Mib1, Mib2, Mical1, Mical3, Micall2, Micos13,
Micu1, Micu2, Mid1, Mid1ip1, Mid2, Mideas, Midn, Mief1, Mief2, Mien1, Mier2, Mier3, Mif, Mif4gd, Miga1, Miga2, Milr1, Mims1, Mindy1, Mindy2, Mindy3, Mindy4, Mink1, Minpp1, Mios,
Mis18a, Misfa, Misp3, Mitd1, Mitf, Mix23, Mixl1, Mkks, Mkln1, Mknk1, Mknk2, Mkrn1, Mks1, Mlec, Mlf1, Mlf2, Mlh1, Mlip, Mllt1, Mllt10, Mllt11, Mllt3, Mlph, Mlx, Mlxip,
Mlxipl, Mlycd, Mmaa, Mmab, Mmadhc, Mmd, Mmd2, Mme, Mmel1, Mmgt2, Mmp11, Mmp14, Mmp15, Mmp16, Mmp19, Mmp23, Mmp28, Mmp9, Mms19, Mmut, Mnat1, Mnd1, Mnt, Mob1a, Mob1b,
Mob2, Mob3a, Mob3b, Mob3c, Mob4, Mocs1, Mocs2, Mogat1, Mogs, Mon1a, Mon1b, Mon2, Morc2a, Morc2b, Morc4, Morf4l1, Morf4l2, Morn1, Morn2, Morn4, Morn5, Mosmo, Mospd1, Mospd3, Mov10,
Mov10l1, Mpc2, Mpdz, Mphosph10, Mphosph6, Mphosph8, Mpi, Mplkip, Mpnd, Mpp2, Mpp3, Mpp4, Mpped1, Mpped2, Mprip, Mpv17, Mpv17l, Mpv17l2, Mpzl1, Mpzl3, Mrap2, Mras, Mrc2, Mreg, Mrfap1,
Mrgbp, Mrgpre, Mrgprf, Mri1, Mrln, Mrm1, Mrm2, Mrm3, Mrnip, Mro, Mroh4, Mroh7, Mroh8, Mrpl1, Mrpl11, Mrpl12, Mrpl13, Mrpl14, Mrpl15, Mrpl16, Mrpl18, Mrpl2, Mrpl20, Mrpl21, Mrpl23,
Mrpl28, Mrpl3, Mrpl30, Mrpl33, Mrpl34, Mrpl35, Mrpl36, Mrpl38, Mrpl39, Mrpl40, Mrpl41, Mrpl42, Mrpl43, Mrpl44, Mrpl45, Mrpl47, Mrpl48, Mrpl49, Mrpl52, Mrpl53, Mrpl55, Mrpl57, Mrpl58, Mrpl9, Mrps10,
Mrps12, Mrps14, Mrps15, Mrps16, Mrps17, Mrps18a, Mrps18c, Mrps2, Mrps21, Mrps24, Mrps26, Mrps27, Mrps28, Mrps31, Mrps33, Mrps34, Mrps35, Mrps5, Mrps6, Mrps7, Mrps9, Mrrf, Mrs2, Mrtfb, Mrto4,
Ms4a10, Ms4a19, Msantd1, Msantd2, Msantd3, Msc, Msh3, Msh4, Msh5, Msh6, Msi1, Msl1, Msl2, Msln, Msmo1, Msn, Mss51, Mst1, Mst1r, Msto1, Msx3, Mt1, Mt2, Mt3, Mta2,
Mta3, Mtap, Mtarc2, Mtbp, Mtch1, Mtch2, Mtcl1, Mtcl2, Mtco2, Mtdh, Mterf2, Mterf3, Mterf4, Mtf1, Mtf2, Mtfmt, Mtfr1, Mtfr1l, Mtg1, Mtg2, Mthfd1, Mthfd1l, Mthfd2, Mthfd2l, Mthfr,
Mthfsd, Mtif3, Mtln, Mtmr1, Mtmr10, Mtmr11, Mtmr12, Mtmr14, Mtmr2, Mtmr3, Mtmr4, Mtmr6, Mtmr7, Mtmr9, Mtnap1, Mtnd1, Mtnd2, Mtnd5, Mtnd6, Mtnr1a, Mto1, Mtpn, Mtres1, Mtrex, Mtrf1l,
Mtrr, Mtss1, Mtss2, Mttp, Mturn, Mtus1, Mtus2, Mtx2, Mtx3, Muc3a, Muc4, Mul1, Mus81, Musk, Mustn1, Mutyh, Mvb12b, Mvd, Mvk, Mvp, Mx1, Mx2, Mxd3, Mxd4, Mxi1,
Mxra7, Mxra8, Myadm, Myadml2, Myb, Mybbp1a, Mybl2, Mybpc1, Mybpc2, Mybph, Myc, Mycbp, Mycbp2, Mycl, Myd88, Mydgf, Myef2, Myf5, Myf6, Myh1, Myh10, Myh14, Myh3, Myh4, Myh7,
Myh7b, Myh9, Myl1, Myl10, Myl12a, Myl12b, Myl2, Myl4, Myl6b, Myl9, Mylip, Mylk, Mylk2, Mylk3, Mylk4, Mylpf, Mymk, Mymx, Mynn, Myo10, Myo15a, Myo15b, Myo18a, Myo18b, Myo19,
Myo1a, Myo1b, Myo1c, Myo1d, Myo1e, Myo1g, Myo1h, Myo5a, Myo5b, Myo5c, Myo6, Myo7a, Myo9a, Myo9b, Myocd, Myod1, Myog, Myom2, Myom3, Myorg, Myot, Myoz3, Mypn, Mypop, Myrf,
Myrip, Mysm1, Myzap, Mzf1, Mzt1, Mzt2, N4bp1, N4bp2, N4bp2l1, Naa10, Naa12, Naa15, Naa16, Naa20, Naa30, Naa35, Naa38, Naa40, Naa50, Naa60, Naa80, Naaa, Nab1, Nab2, Nabp1,
Nabp2, Nacc1, Nacc2, Nadk, Nadk2, Nadsyn1, Nae1, Naf1, Nagk, Nagpa, Nampt, Nanos1, Nanp, Nans, Nap1l1, Nap1l2, Nap1l4, Nap1l5, Napa, Napb, Napepld, Naprt, Narf, Nars1, Nars2,
Nat10, Nat8l, Nat9, Natd1, Nav1, Nav2, Nav3, Naxe, Nbas, Nbea, Nbeal1, Nbeal2, Nbl1, Nbn, Nbr1, Ncald, Ncam1, Ncapd2, Ncapg2, Ncaph2, Ncbp2, Ncbp2as2, Ncdn, Nceh1, Ncf4,
Nck1, Nck2, Nckap1, Nckap5, Nckap5l, Nckipsd, Ncln, Ncoa1, Ncoa2, Ncoa4, Ncoa5, Ncoa6, Ncoa7, Ncor2, Ncs1, Ncstn, Ndc1, Nde1, Ndel1, Ndfip1, Ndfip2, Ndnf, Ndor1, Ndrg1, Ndrg3,
Ndrg4, Ndst3, Ndst4, Ndufa1, Ndufa10, Ndufa11, Ndufa12, Ndufa2, Ndufa3, Ndufa5, Ndufa6, Ndufa8, Ndufa9, Ndufab1, Ndufaf1, Ndufaf3, Ndufaf4, Ndufaf5, Ndufaf6, Ndufaf7, Ndufaf8, Ndufb10, Ndufb2, Ndufb3, Ndufb5,
Ndufb6, Ndufb7, Ndufb9, Ndufc1, Ndufc2, Ndufs1, Ndufs2, Ndufs3, Ndufs4, Ndufs5, Ndufs6, Ndufs7, Ndufs8, Ndufv1, Ndufv2, Neb, Nebl, Necab1, Necab3, Necap1, Necap2, Nectin1, Nectin2, Nectin3, Nedd1,
Nedd4, Nedd4l, Nefm, Negr1, Neil1, Nek1, Nek2, Nek6, Nek7, Nek8, Nek9, Nelfa, Nelfb, Nell2, Nemp1, Nemp2, Net1, Neu1, Neu2, Neu3, Neurl1a, Neurl4, Neurod1, Neurod2, Neurog1,
Nexn, Nf1, Nfasc, Nfat5, Nfatc2, Nfatc2ip, Nfe2l1, Nfe2l2, Nfe2l3, Nfia, Nfib, Nfic, Nfil3, Nfix, Nfkb1, Nfkb2, Nfkbib, Nfkbid, Nfkbie, Nfkbil1, Nfkbiz, Nfs1, Nfu1, Nfx1, Nfxl1,
Nfyb, Nfyc, Ngb, Ngef, Ngly1, Nherf1, Nherf2, Nhlrc1, Nhlrc2, Nhlrc3, Nhs, Nhsl1, Nhsl2, Niban1, Niban2, Niban3, Nid2, Nif3l1, Nin, Ninj1, Ninl, Nip7, Nipal2, Nipbl, Nipsnap1,
Nipsnap2, Nipsnap3a, Nisch, Nit1, Nkain1, Nkain2, Nkain4, Nkapd1, Nkapl, Nkd1, Nkiras1, Nkiras2, Nkrf, Nktr, Nkx2-9, Nle1, Nlgn1, Nlgn2, Nlk, Nlrc5, Nlrx1, Nmd3, Nme1, Nme2, Nme3,
Nme4, Nme6, Nmi, Nmnat1, Nmnat2, Nmnat3, Nmral1, Nmrk1, Nmrk2, Nmt2, Nmu, Nnat, Nnt, Noa1, Noazfp, Nob1, Nobox, Noc2l, Noc3l, Nod1, Nod2, Nol10, Nol11, Nol3, Nol4,
Nol4l, Nol6, Nol7, Nol8, Nol9, Nolc1, Nom1, Nomo1, Nop10, Nop14, Nop2, Nop53, Nop56, Nop9, Nopchap1, Nos1, Nos1ap, Nos2, Nosip, Notch1, Notum, Nova1, Nova2, Nox4, Noxo1,
Npas1, Npas2, Npat, Npc2, Npcd, Npdc1, Npepl1, Npepps, Npffr1, Nphp1, Nphp3, Nphs1, Nploc4, Nppa, Nppc, Npr2, Npr3, Nprl2, Nprl3, Nptn, Npy2r, Nr1d1, Nr1d2, Nr1h3, Nr2c1,
Nr2c2, Nr2e1, Nr2e3, Nr2f1, Nr2f2, Nr2f6, Nr3c2, Nr4a1, Nr4a2, Nr4a3, Nr5a2, Nr6a1, Nradd, Nrap, Nrbf2, Nrbp1, Nrbp2, Nrdc, Nrep, Nrf1, Nrg4, Nrip1, Nrk, Nrm, Nrn1l,
Nrp2, Nrros, Nrsn1, Nrtn, Nrxn1, Nrxn2, Nrxn3, Nsa2, Nsd1, Nsd2, Nsd3, Nsdhl, Nsf, Nsfl1c, Nsg1, Nsg2, Nsl1, Nsmaf, Nsmce1, Nsmce2, Nsmce3, Nsmce4a, Nsmf, Nsun2, Nsun4,
Nsun5, Nsun6, Nsun7, Nt5c, Nt5c2, Nt5c3, Nt5c3b, Nt5dc1, Nt5dc3, Nt5e, Nt5el, Nt5m, Ntan1, Ntaq1, Ntf5, Nthl1, Ntm, Ntmt1, Ntn1, Ntn3, Ntn4, Ntrk2, Nuak1, Nub1, Nubp1,
Nubp2, Nubpl, Nucb1, Nucb2, Nudcd1, Nudcd2, Nudcd3, Nudt1, Nudt16, Nudt17, Nudt18, Nudt19, Nudt21, Nudt22, Nudt3, Nudt4, Nudt5, Nudt8, Nudt9, Nuf2, Nufip2, Numa1, Numbl, Nup107, Nup153,
Nup188, Nup205, Nup210, Nup214, Nup35, Nup37, Nup42, Nup50, Nup54, Nup58, Nup85, Nup93, Nupr1, Nupr2, Nus1, Nusap1, Nutf2, Nvl, Nwd1, Nxf1, Nxn, Nxpe2, Nxpe3, Nxph4, Nyap1,
Oas1e, Oas3, Oasl1, Oat, Oaz2, Obi1, Obsl1, Oc90, Ocel1, Ociad1, Ociad2, Ocln, Odad1, Odad4, Odc1, Odf2, Odr4, Ofd1, Oga, Ogdh, Ogdhl, Ogfod1, Ogfod2, Ogfod3, Ogfrl1,
Ogn, Oip5, Oit3, Ola1, Olfm3, Olfml2b, Olfml3, Oma1, Omd, Omp, Onecut1, Onecut2, Opa1, Opa3, Ophn1, Oplah, Opn4, Oprd1, Optc, Optn, Or10ak16, Or10am5, Or10k2, Or11m3, Or13j1,
Or2t43, Or5af2, Or6b3, Or9s14, Orai1, Orc2, Orc3, Orc4, Orc5, Orc6, Ormdl1, Ormdl2, Os9, Osbp, Osbp2, Osbpl10, Osbpl11, Osbpl1a, Osbpl2, Osbpl3, Osbpl5, Osbpl6, Osbpl7, Osbpl8, Osbpl9,
Osgep, Osgin1, Osgin2, Osm, Osmr, Osr1, Osr2, Ost4, Ostc, Ostf1, Ostm1, Otoa, Otos, Otub1, Otub2, Otud1, Otud3, Otud4, Otud5, Otud6b, Otud7a, Otud7b, Otulin, Otulinl, Otx1,
Oxa1l, Oxct1, Oxld1, Oxr1, Oxsm, Oxsr1, Oxtr, P2rx4, P2rx6, P2rx7, P2ry1, P2ry2, P3h1, P3h2, P3h4, P4ha1, P4ha2, P4hb, Pa2g4, Pabir1, Pabpc1, Pabpc1l, Pabpc4, Pabpn1, Pabpn1l,
Pacc1, Pacrg, Pacrgl, Pacs2, Pacsin2, Pacsin3, Padi4, Padi6, Paf1, Pafah1b1, Pafah1b2, Pafah1b3, Pafah2, Pag1, Pagr1b, Paics, Paip1, Paip2, Paip2b, Pak1, Pak1ip1, Pak2, Pak3, Pak4, Pak6,
Pakap, Palb2, Palld, Palm, Palm3, Pals1, Pals2, Pam, Pam16, Pan3, Pank1, Pank2, Pank3, Pank4, Panx1, Panx2, Paox, Papola, Papss1, Paqr3, Paqr4, Paqr6, Paqr7, Paqr8, Paqr9,
Pard3, Pard6a, Pard6b, Parg, Park7, Parm1, Parn, Parp12, Parp2, Parp4, Parp6, Parp8, Parp9, Parpbp, Parva, Parvb, Parvg, Pask, Pate1, Pate2, Patj, Patl1, Patz1, Pax2, Pax6,
Pax7, Paxbp1, Paxip1, Paxx, Pbld1, Pbld2, Pbrm1, Pbx3, Pbx4, Pbxip1, Pcbd1, Pcbd2, Pcbp1, Pcbp2, Pcbp3, Pcbp4, Pcca, Pccb, Pcdh1, Pcdh12, Pcdh15, Pcdh19, Pcdh7, Pcdh9, Pcdhac1,
Pced1b, Pcf11, Pcgf2, Pcgf3, Pcgf5, Pcid2, Pcif1, Pclo, Pcm1, Pcmt1, Pcmtd1, Pcmtd2, Pcna, Pcnp, Pcnx1, Pcnx2, Pcnx3, Pcnx4, Pcolce, Pcolce2, Pcsk4, Pcsk6, Pcsk7, Pcx, Pcyox1,
Pcyox1l, Pcyt1a, Pcyt2, Pdap1, Pdcd11, Pdcd2, Pdcd2l, Pdcd4, Pdcd5, Pdcd6, Pdcd6ip, Pdcl2, Pdcl3, Pde10a, Pde12, Pde1a, Pde1b, Pde1c, Pde3b, Pde4a, Pde4c, Pde4d, Pde4dip, Pde5a, Pde6d,
Pde7a, Pde7b, Pde8a, Pde8b, Pdf, Pdgfa, Pdgfb, Pdgfc, Pdgfd, Pdia3, Pdia5, Pdia6, Pdik1l, Pdk1, Pdk2, Pdk3, Pdlim1, Pdlim2, Pdlim3, Pdlim4, Pdlim5, Pdlim7, Pdp1, Pdpk1, Pdpr,
Pds5a, Pds5b, Pdss1, Pdss2, Pdxdc1, Pdxk, Pdxp, Pdzd11, Pdzd2, Pdzd4, Pdzd7, Pdzd8, Pdzk1, Pdzrn3, Pea15a, Peak1, Pear1, Pecam1, Peds1, Peli1, Peli2, Pelo, Pemt, Penk, Pepd,
Per1, Per2, Perp, Pes1, Pet100, Pet117, Pex1, Pex10, Pex11b, Pex11g, Pex12, Pex13, Pex19, Pex3, Pex5, Pex5l, Pfdn2, Pfdn4, Pfdn5, Pfkfb1, Pfkfb2, Pfkfb4, Pfkl, Pfkm, Pfkp,
Pfn2, Pfn4, Pgam1, Pgam2, Pgam5, Pgap1, Pgap2, Pgap4, Pgbd5, Pgghg, Pgk1, Pgls, Pgm1, Pgm2, Pgm2l1, Pgm3, Pgm5, Pgp, Pgpep1, Pgpep1l, Pgrmc2, Pgs1, Phactr1, Phactr2, Phactr4,
Phax, Phc2, Phc3, Pheta1, Phf1, Phf10, Phf12, Phf13, Phf14, Phf19, Phf20, Phf20l1, Phf21a, Phf21b, Phf24, Phf3, Phf5a, Phf7, Phf8, Phip, Phka1, Phka2, Phkb, Phkg1, Phlda1,
Phlda2, Phlda3, Phldb1, Phldb2, Phldb3, Phlpp1, Phospho1, Phospho2, Phtf2, Phyh, Phyhd1, Phyhipl, Phykpl, Pi16, Pi4ka, Pi4kb, Pianp, Pias1, Pias2, Pias3, Pias4, Pibf1, Picalm, Pick1, Pid1,
Pierce2, Piezo1, Piezo2, Pigc, Pigg, Pigh, Pigk, Pigl, Pigm, Pigo, Pigp, Pigq, Pigs, Pigt, Pigu, Pigv, Pigw, Pigz, Pih1d1, Pih1d2, Pik3ap1, Pik3c2a, Pik3c2b, Pik3c3, Pik3ca,
Pik3cb, Pik3cd, Pik3ip1, Pik3r1, Pik3r2, Pik3r4, Pikfyve, Pim3, Pimreg, Pin1rt1, Pink1, Pinlyp, Pinx1, Pip4k2a, Pip4k2b, Pip4k2c, Pip4p1, Pipox, Pisd, Pithd1, Pitpna, Pitpnb, Pitpnc1, Pitpnm1, Pitpnm2,
Pitrm1, Pitx2, Pitx3, Piwil1, Pja1, Pja2, Pjvk, Pkd1, Pkd1l3, Pkd2, Pkd2l2, Pkdcc, Pkdrej, Pkhd1l1, Pkia, Pkib, Pkig, Pkm, Pkmyt1, Pkn1, Pkn2, Pkn3, Pknox1, Pkp1, Pkp2,
Pkp4, Pla1a, Pla2g12a, Pla2g15, Pla2g2c, Pla2g2e, Pla2g4b, Pla2g6, Plaa, Plaat1, Plaat3, Plaat5, Plag1, Plagl1, Plagl2, Plau, Plcb3, Plcb4, Plcd1, Plcd3, Plce1, Plcg1, Plch2, Plcl1, Plcl2,
Plcxd1, Plcxd2, Pld1, Pld2, Pld3, Pld6, Plec, Plek2, Plekha1, Plekha2, Plekha4, Plekha6, Plekha7, Plekha8, Plekhb1, Plekhb2, Plekhf2, Plekhg3, Plekhg4, Plekhg5, Plekhh1, Plekhh2, Plekhh3, Plekhj1, Plekhm1,
Plekhm2, Plekhm3, Plekho1, Plekho2, Plgrkt, Plin2, Plin3, Plin4, Plin5, Plk2, Plk3, Plk5, Pllp, Plod2, Plod3, Plpp1, Plpp2, Plpp3, Plpp5, Plpp6, Plpp7, Plppr1, Plppr3, Plppr4, Pls3,
Plscr4, Pltp, Plxdc1, Plxna1, Plxna2, Plxna3, Plxnb1, Plxnb2, Plxnb3, Plxnc1, Plxnd1, Pm20d2, Pmepa1, Pmm1, Pmm2, Pmp22, Pmpca, Pms1, Pms2, Pnck, Pnisr, Pnkd, Pnliprp2, Pnma1, Pnma8b,
Pnn, Pno1, Pnpla2, Pnpla5, Pnpla6, Pnpla7, Pnpla8, Pnpo, Pnpt1, Pnrc1, Pnrc2, Poc1a, Poc1b, Poc5, Podn, Podnl1, Pofut1, Pofut2, Pogk, Poglut2, Poglut3, Pola2, Polb, Pold1, Pold2,
Pold3, Pold4, Poldip2, Poldip3, Pole, Pole2, Pole4, Polg, Polg2, Polh, Poli, Polk, Polm, Poln, Polq, Polr1b, Polr1d, Polr1g, Polr2a, Polr2b, Polr2c, Polr2d, Polr2e, Polr2f, Polr2i,
Polr2j, Polr2k, Polr2l, Polr3a, Polr3b, Polr3c, Polr3d, Polr3e, Polr3g, Polr3gl, Polr3h, Polr3k, Polrmt, Pom121l2, Pomgnt1, Pomgnt2, Pomk, Pomp, Pomt1, Pomt2, Pon1, Pon2, Pon3, Pop1, Pop4,
Pop5, Pop7, Popdc1, Popdc2, Popdc3, Por, Porcn, Pou2af3, Pou2f1, Pou2f2, Pou3f1, Pou4f1, Pou4f2, Pou6f1, Ppa1, Ppa2, Ppan, Ppara, Ppard, Ppargc1a, Ppargc1b, Ppat, Ppcdc, Ppcs, Ppef2,
Ppfia1, Ppfia3, Ppfia4, Ppfibp1, Pphln1, Ppib, Ppic, Ppid, Ppie, Ppif, Ppig, Ppil3, Ppil4, Ppil6, Ppip5k1, Ppip5k2, Ppl, Ppm1a, Ppm1d, Ppm1e, Ppm1f, Ppm1g, Ppm1h, Ppm1k, Ppm1l,
Ppm1n, Ppox, Ppp1ca, Ppp1cb, Ppp1cc, Ppp1r11, Ppp1r12a, Ppp1r12b, Ppp1r12c, Ppp1r13b, Ppp1r13l, Ppp1r14a, Ppp1r14b, Ppp1r14bl, Ppp1r14c, Ppp1r14d, Ppp1r15a, Ppp1r16b, Ppp1r18, Ppp1r1c, Ppp1r2, Ppp1r26, Ppp1r27, Ppp1r3a, Ppp1r3d,
Ppp1r3e, Ppp1r3f, Ppp1r7, Ppp1r8, Ppp1r9a, Ppp1r9b, Ppp2ca, Ppp2cb, Ppp2r1a, Ppp2r1b, Ppp2r2b, Ppp2r3a, Ppp2r3d, Ppp2r5a, Ppp2r5b, Ppp3ca, Ppp3cb, Ppp3cc, Ppp3r1, Ppp3r2, Ppp4c, Ppp4r1, Ppp4r2, Ppp4r3a, Ppp4r3b,
Ppp4r4, Ppp5c, Ppp6r1, Ppp6r3, Pprc1, Ppwd1, Pqbp1, Pradc1, Prag1, Prcd, Prcp, Prdm1, Prdm11, Prdm15, Prdm4, Prdm5, Prdm9, Prdx3, Prdx5, Prdx6, Prelid1, Prelid2, Prelid3b, Prep, Prepl,
Prex1, Prickle1, Prickle2, Prickle3, Prickle4, Prim1, Prim2, Primpol, Prkaa1, Prkab1, Prkab2, Prkaca, Prkacb, Prkag1, Prkag2, Prkag3, Prkar1a, Prkar1b, Prkar2a, Prkar2b, Prkca, Prkcb, Prkcd, Prkce, Prkci,
Prkcq, Prkcz, Prkd2, Prkdc, Prkg1, Prkg2, Prkn, Prkra, Prkx, Prm2, Prmt2, Prmt3, Prmt5, Prmt6, Prmt7, Prmt9, Prn, Prnp, Prob1, Proc, Prodh, Prok1, Prok2, Prokr1, Prorp,
Prorsd1, Proser1, Proser2, Proser3, Prox1, Prpf18, Prpf19, Prpf3, Prpf38b, Prpf39, Prpf4, Prpf40b, Prpf4b, Prpf6, Prpf8, Prps1, Prps2, Prpsap1, Prpsap2, Prr11, Prr13, Prr14, Prr14l, Prr16, Prr23a1,
Prr29, Prr33, Prrc1, Prrc2b, Prrg1, Prrg2, Prrg4, Prrt1, Prrt3, Prss16, Prss23, Prss28, Prss32, Prss33, Prss36, Prss44, Prss46, Prss47, Prss57, Prtn3, Prune1, Prune2, Prx, Prxl2a, Prxl2c,
Psap, Psapl1, Psat1, Psd3, Psen1, Psen2, Psip1, Pskh1, Psma1, Psma3, Psma4, Psma6, Psma7, Psmb1, Psmb11, Psmb2, Psmb3, Psmb4, Psmc2, Psmc3ip, Psmc4, Psmd1, Psmd10, Psmd11, Psmd12,
Psmd2, Psmd3, Psmd4, Psmd5, Psmd6, Psmd7, Psmd8, Psmd9, Psme2, Psme3, Psme4, Psmf1, Psmg1, Psmg2, Psmg3, Psph, Pspn, Pstk, Pstpip1, Pstpip2, Ptbp1, Ptbp2, Ptbp3, Ptcd2, Ptch1,
Ptdss2, Pten, Pter, Ptgdr2, Ptgds, Ptges, Ptges2, Ptges3l, Ptgfrn, Ptgir, Ptgis, Ptgr2, Ptgr3, Ptgs1, Ptgs2, Pth2r, Ptk2, Ptk2b, Ptk7, Ptma, Ptms, Ptn, Ptov1, Ptp4a1, Ptp4a3
